Organism: Drosophila melanogaster
Source: Gene Ontology annotations
Aspect: molecular function
Evidence codes: IBA biological aspect of ancestor; IC inferred by curator; IDA direct assay; IEA electronic annotation; IMP mutant phenotype; ISS sequence or structural similarity

Genes annotated directly (8):
- ck (crinkled): enables, IDA PMID:16415346; IDA PMID:16585515; IDA PMID:19255446; IBA; 1 more
- didum (dilute class unconventional myosin): enables, IDA PMID:15980429; IDA PMID:25940004; IEA; IBA
- Mhc (Myosin heavy chain): enables, IDA PMID:16154586; IEA; IBA
- Myo28B1 (Myosin 28B1): enables, IC PMID:16055438; IDA PMID:16055438; IEA; IBA
- Myo31DF (Myosin 31DF): enables, IDA PMID:30467170; IMP PMID:30467170; IBA
- Myo61F (Myosin 61F): enables, IBA
- ninaC (neither inactivation nor afterpotential C): enables, IEA; ISS; IBA
- zip (zipper): enables, IEA; ISS; IBA

Genes annotated directly: enables, IEA; IBA (4):
jar, Myo10A, Myo81F, Myo95E

GO term: microfilament motor activity
A motor activity that generates movement along a microfilament, driven by ATP hydrolysis.
Identifier: GO:0000146
Synonyms: actin filament motor activity; actin-activated ATPase activity; actin-dependent ATPase activity; actin-filament motor activity
Parent terms: is a cytoskeletal motor activity; is a polypeptide conformation or assembly isomerase activity; is a ATP-dependent activity
Child terms with annotated genes: plus-end directed microfilament motor activity (1)
